GO term: GTPase regulator activity
Species: Gallus gallus
Database: Gene Ontology annotations
Description: Binds to and modulates the activity of a GTPase.
Identifier: GO:0030695
Parent terms: is a nucleoside-triphosphatase regulator activity
Child terms with annotated genes: guanyl-nucleotide exchange factor activity (177); guanyl-nucleotide exchange factor adaptor activity (1); GDP-dissociation inhibitor activity (11); GTPase inhibitor activity (3); GTPase activator activity (214)
Aspect: molecular function
Further genes annotated only to more specific terms: 363
Evidence codes: IEA electronic annotation

Genes annotated directly: enables, IEA (15):
RCC1, GOPC, RASGEF1A, RGS14, ARHGDIG, GPSM1, A0A8V0X2W5, GPSM2, SYDE1, RASGEF1B, KRIT1, TBC1D20, RGL4, RAP1GAP3, RGS12
